# HESX1 (HESX homeobox 1)

Organism: Homo sapiens
Source: ChEA3 tissue library, adipose
Content: genes co-expressed with the factor in samples of this tissue

Co-expressed genes (300):
HPF1, OCIAD1, SRP9, LAPTM4A, SMIM30, SPCS2, THOC7, SLC35B3, IFT52, RTRAF, SRI, MYL12B, NCBP2, SUMO1, SELENOF, TMEM14A, BCAS2, SLC35A1, TAF7, UBE2E1, CHMP5, CBX3P2, ADH5, UNC50, PSMG2,
RAB4A, PJVK, ARL2BP, TMEM242, SSB, C1D, CBX3, EAPP, TSN, MEAF6, EID1, PARL, SH3BGRL, BTF3, RPS24, COMMD3, RBIS, ATG4C, CAMLG, NAA20, METTL18, SARNP, ESD, ABITRAM, PPCS,
UBE2E3, TMEM126B, RWDD3, PAIP1, GOLGA7, PIGC, SMIM10, LAMTOR3, IER3IP1, NDUFA5, RPL22, BRK1, PCNP, TMEM50A, ARPC3, KRCC1, GEMIN8, UBA3, SAP18, KBTBD3, PTGES3, MED10, SKP1, ACTR10, RFXAP,
ZCCHC10, DYNLT3, MOCS2, PSMC5, VMA22, TOMM20, ACTR6, ANAPC13, RPL36A, FUNDC1, HEBP1, TCEAL1, POLR2K, BDH2, DNAJC8, MORF4L1, RSL24D1, RPL7, MRFAP1L1, BORCS7, AGA, TPRG1L, GABARAPL2, CNOT8, COMMD8,
SS18L2, SDHAF3, FCF1P2, PCMT1, PSMD13, CD63, LYSET, PSMB1, GMPR2, QARS, C2orf76, PFDN4, EIF3H, NME5, PFDN5, ATP6AP2, RPL15, ACYP1, TCEAL8, TIMM9, RPL34, POMP, VPS29, RPL23P2, ARMCX3,
UBE2A, NFYB, HENMT1, UBTD2, MANBAL, KATNA1, AP3S1, SUMO2, EID2, CGRRF1, ARLN, RWDD1, BRF2, SYF2, HMGN4, GLT8D1, PEX2, AK6, PPP2CB, ZBED8, SRP14, RPS7, PPP1R7, PON2, DORIP1,
PSMA4, OSER1, PPP2R3C, PSMA1, MYL12A, RPL39, REEP5, VAMP7, ARL6IP5, PSMC6, MTCP1, MIMS2, SNRPB2, EML5, RWDD4, RAD23B, RIOX2, UQCC6, SVBP, RPS27A, SNX3, ARMCX1, FRG1, TDP2, STRAP,
DUT, DDX1, HMGN3, UFC1, GSTA4, CDC16, SRSF9, ORMDL1, RBMX2, POLR3GL, PSMA3, POLR2G, TTC1, GNG10, EMC2, CDNF, PBDC1, CCDC121, RRAGA, PPP1R8, MRFAP1, ING4, NXT2, RPL26, EMC7,
PARK7, C1GALT1C1L, ARL1, CDC26, RP11-326A19.5, PPIH, RPS23, SYPL1, DENR, ZMYND12, COA5, ETFRF1, FEZ2, NUDT5, ERH, CFL2, UBE2V2, C9orf40, MFF, DSTN, PGRMC2, JKAMP, SNRPE, MARCHF5, SCOC,
ADK, YPEL5, LEPROT, DCTN2, RPL6, TMEM42, IFTAP, MRPL1, NDFIP1, TPRKB, C1orf52, CHMP2B, VAMP5, RPL24, ATP5PO, TTC32, COPZ2, SLC66A3, ENOPH1, HNRNPH2, MRPL33, ARL3, C4orf33, NAT1, MKKS,
MTFR1L, SRSF8, VAMP3, RPL14, AZI2, PMPCB, CCDC25, STX8, MAP1LC3B, SUCLG2, SBDS, VPS26A, WDR53, CCDC112, C11orf58, DEMA1, GSKIP, RP4-756H11.5, RP11-478C6.6, ZNF311, NIPSNAP3A, ZNF177, ATP5MC2, RAB9A, FMO4,
DCTN6, ARMCX6, SDHD, COPS5, FBXO4, XRCC4, TMEM35B, HARS2, PIN4, ARL6IP6, COPS4, CD58, TMEM230, RAB2A, SMARCE1, DSCC1, DTNBP1, COMMD6, RPL11, APEX1, SF3B6, TM2D2, NMI, SMNDC1, POLR3F
